# pancreatic acinar-to-ductal metaplasia

Organism: Mus musculus
Source: Mouse Genome Informatics, Mammalian Phenotype annotations of single-gene genotypes

a reprogramming event that induces transdifferentiation of pancreatic acinar cells to a duct-like phenotype in response to inflammatory injury; ADM is associated with an increased risk of exocrine pancreatic cancer and is considered a precursor of pancreatic ductal adenocarcinoma

Genes whose perturbation gives this phenotype (5):
- Mir216b (microRNA 216b): Mir216b<em1Uf>/Mir216b<em1Uf> PMID:31367007
- Cpa1 (carboxypeptidase A1, pancreatic): Cpa1<tm1.1Satom>/Cpa1<tm1.1Satom> PMID:30045879
- Hnf1b (HNF1 homeobox B): Hnf1b<tm2Ics>/Hnf1b<+> PMID:33527355
- Mir216a (microRNA 216a): Mir216a<em2Uf>/Mir216a<em2Uf> PMID:31367007; Mir216a<em1Uf>/Mir216a<em1Uf> PMID:31367007
- Mir217 (microRNA 217): Mir217<em2Uf>/Mir217<em2Uf> PMID:31367007; Mir217<em1Uf>/Mir217<em1Uf> PMID:31367007

Identifier: MP:0013221
Synonyms: pancreatic ADM
Parent terms: is a abnormal pancreas morphology
